GO term: beta,beta-carotene-9',10'-cleaving oxygenase activity
Species: Mus musculus
Database: Gene Ontology annotations
Description: Catalysis of the reaction: beta-carotene + O2 = 10'-apo-beta-carotenal + beta-ionone.
Identifier: GO:0102076
Parent terms: is a oxidoreductase activity, acting on single donors with incorporation of molecular oxygen, incorporation of two atoms of oxygen
Aspect: molecular function
Evidence codes: IDA direct assay; IEA electronic annotation

Genes annotated directly (1):
- Bco2 (beta-carotene oxygenase 2): enables, IDA PMID:11278918; IDA PMID:21106934; IEA
